# TG(20:4(5Z,8Z,11Z,14Z)/22:0/22:6(4Z,7Z,10Z,13Z,16Z,19Z))

Organism: Homo sapiens
Source: Harmonizome dataset HMDB Metabolites of Enzymes
Set type: metabolite
Association: protein-metabolite associations by manual literature curation
Measurement: association by literature curation

Genes (34):
- DGAT1 (diacylglycerol O-acyltransferase 1)
- MGLL (monoglyceride lipase)
- APOC3 (apolipoprotein C3)
- MOGAT1 (monoacylglycerol O-acyltransferase 1)
- LIPF (lipase F, gastric type)
- MTTP (microsomal triglyceride transfer protein)
- APOA4 (apolipoprotein A4)
- PNLIPRP2 (pancreatic lipase related protein 2 (gene/pseudogene))
- CD36 (CD36 molecule (CD36 blood group))
- CPT1A (carnitine palmitoyltransferase 1A)
- MOGAT2 (monoacylglycerol O-acyltransferase 2)
- CETP (cholesteryl ester transfer protein)
- CEL (carboxyl ester lipase)
- APOA5 (apolipoprotein A5)
- PNPLA4 (patatin like domain 4, phospholipase and triacylglycerol lipase)
- PNLIPRP1 (pancreatic lipase related protein 1)
- LIPA (lipase A, lysosomal acid type)
- LPL (lipoprotein lipase)
- P4HB (prolyl 4-hydroxylase subunit beta)
- PNLIP (pancreatic lipase)
- CPT2 (carnitine palmitoyltransferase 2)
- PLB1 (phospholipase B1)
- APOE (apolipoprotein E)
- LIPG (lipase G, endothelial type)
- DGAT2 (diacylglycerol O-acyltransferase 2)
- LIPC (lipase C, hepatic type)
- SLC27A1 (solute carrier family 27 member 1)
- APOB (apolipoprotein B)
- LIPE (lipase E, hormone sensitive type)
- APOA1 (apolipoprotein A1)
- CPT1B (carnitine palmitoyltransferase 1B)
- MOGAT3 (monoacylglycerol O-acyltransferase 3)
- PNPLA3 (patatin like domain 3, 1-acylglycerol-3-phosphate O-acyltransferase)
- CES1 (carboxylesterase 1)

Link: http://www.hmdb.ca/metabolites/HMDB54076
